# Myopathy with Abnormal Lipid Metabolism

Organism: Homo sapiens
Source: Rat Genome Database disease ontology annotations
Evidence codes: EXP inferred from experiment; IAGP association of genotype and phenotype

Genes annotated directly (2):
- COASY (Coenzyme A synthase): IAGP from ClinVar PMID:28492532
- FLAD1 (flavin adenine dinucleotide synthetase 1): EXP from CTD; IAGP from ClinVar; IAGP from OMIM; 3 more

Identifier: DOID:9002543
Synonyms: Lipid Storage Myopathy; LIPID STORAGE MYOPATHY DUE TO FLAVIN ADENINE DINUCLEOTIDE SYNTHETASE DEFICIENCY; LSMFLAD
Parent terms: is a lipid metabolism disorder; is a muscular dystrophy
